microRNA set: Map2k1
Species: Mus musculus
Database: miEAA, miRTarBase mature

microRNAs (3):
- mmu-miR-324-3p
- mmu-miR-181a-5p
- mmu-miR-758-3p
